GO0008009 chemokine activity
Mus musculus, miEAA, miRWalk GO mature

microRNAs (12):
- mmu-miR-15a-5p
- mmu-miR-27b-3p
- mmu-miR-17-5p
- mmu-miR-124-3p
- mmu-miR-9-5p
- mmu-miR-301b-3p
- mmu-miR-34b-5p
- mmu-miR-758-3p
- mmu-miR-140-5p
- mmu-miR-340-5p
- mmu-miR-122-5p
- mmu-miR-149-5p
